# kinase binding

Organism: Homo sapiens
Source: Harmonizome dataset GO Molecular Function Annotations 2025
Set type: molecular function
Association: gene-molecular function associations from curated gene annotations
Measurement: association by literature curation

Interacting selectively and non-covalently with a kinase, any enzyme that catalyzes the transfer of a phosphate group. (Gene Ontology, GO_0019900)

Genes (473):
ABI2, ACSL3, ACTA2, ACTBL2, ACTG1, ACTL8, ACVRL1, ADAM10, ADCY6, ADD2, ADIPOR1, ADRA2A, AGAP2, AKT1, ANK2, ANKRA2, AP1B1, AP2A1, AP2A2, ARHGAP33, ARHGEF7, ATF4, ATF5, ATG101, ATG13,
ATP1A4, AURKA, AURKB, AXIN1, AXIN2, BAD, BAG5, BARD1, BCAR1, BCAR3, BCL2L1, BCL2L14, BECN1, BICD1, BLNK, BORA, BTG1, CAB39, CACUL1, CADPS, CALM1, CALM2, CALM3, CAMK2N1, CAMK2N2,
CARD16, CASP1, CASP9, CAV1, CAV2, CCNA2, CCNB1, CCND1, CCND2, CCND3, CCNK, CCNT2, CD160, CD226, CD24, CD3E, CD4, CDC25A, CDC25B, CDC25C, CDC37, CDC42, CDK5R1, CDK5R2, CDK5RAP1,
CDK5RAP2, CDK5RAP3, CDKN1B, CDKN2A, CDKN2B, CDKN2C, CDKN2D, CDPF1, CEACAM1, CEBPA, CEP152, CEP43, CHEK2, CHIA, CHORDC1, CIMAP3, CIRSR, CKS1B, CKS2, CLTC, CMC4, CNKSR2, CNOT9, CNTLN, CPAP,
CRK, CRTAC1, CSPG4, CTBP2, CTNNB1, CYLD, DAB2IP, DAXX, DBF4B, DCTN1, DCTN2, DCX, DELE1, DGKD, DGKH, DGKQ, DHDDS, DLG1, DNAJA3, DNAJC3, DNM1, DOK7, DUSP3, DVL1, EEF1A1,
EEF1A2, EEF2, EGFR, EIF4ENIF1, ELAVL1, EMP2, EPHA1, ERCC6L2, ERRFI1, ESR1, EXOC2, FAF1, FASN, FBXO5, FBXO7, FBXW5, FCRL3, FERMT2, FGR, FIRRM, FLNA, FOXM1, FOXO3, FRMD5, FZD5,
GADD45A, GATA6, GCSAM, GDF3, GDNF, GHR, GNAT1, GOLGA2, GPRC5B, GRB2, GRB7, GSK3B, GSKIP, GSN, HCLS1, HDAC7, HIF1A, HNRNPA0, HSF1, HSP90AB1, HSPB1, IBTK, IFNAR2, IKBKB, IL15RA,
IL31RA, ILK, INKA1, INKA2, IQGAP1, IRAK1, IRAK3, IRAK4, IRF5, IRGM, ITGB1, ITGB2, JAK2, JTB, KAT2B, KCNA5, KIF11, KIF13B, KIF14, KIF20A, KIZ, LAPTM4B, LATS1, LAX1, LCK,
LIME1, LIMS1, LLGL1, LNCOG, LOC102724428, LRBA, LRRC14, LRRC7, MACROH2A1, MAML1, MAP2K3, MAP2K6, MAP2K7, MAP3K1, MAP3K12, MAP3K13, MAP3K2, MAPK4, MAPK8IP2, MAPKAP1, MAPRE1, MAPRE3, MAPT, MAVS, MIDN,
MOB1B, MPP2, MPP3, MSN, MVP, MYCN, MYH6, MYOM1, MYOM2, NBEA, NBEAL1, NBEAL2, NCOA3, NEFH, NEK6, NEK9, NOD2, NPM1, NR3C1, NR4A3, NSF, OXSR1, PARK7, PARN, PARP1,
PARP16, PARP6, PARP8, PAX6, PDCD10, PDE8A, PDGFRB, PEBP1, PER1, PFKFB2, PFKL, PFKM, PGAM4, PIH1D1, PINK1, PIP5K1A, PKD1, PKN2, PLCG1, PLCG2, PLG, PLK1, POLA1, POLR2A, POTEE,
POTEF, POTEI, POTEJ, PPP1CB, PPP1CC, PPP1R12A, PPP1R15A, PPP2R5A, PRAM1, PRC1, PRDX3, PRKAB1, PRKAB2, PRKAG1, PRKAG2, PRKAG3, PRKCA, PRKCD, PRKN, PRKRIP1, PROC, PTK2, PTN, PTPN1, PTPN11,
PTPN2, PTPN22, PTPN23, PTPN5, PTPN6, PTPRC, PTPRJ, PTPRK, PTPRR, QARS1, RAB11FIP2, RAC2, RACGAP1, RAD23A, RAD9A, RB1, RB1CC1, RBBP6, RCC2, RELA, RELB, REXO2, RFFL, RGCC, RHOA,
RHOBTB1, RHOBTB2, RHOC, RHOF, RHOG, RHOH, RHOJ, RHOQ, RHOU, RHOV, RICTOR, RNASE1, RND1, RND2, RND3, RNF138, RPS19, RPS3, RPS6, RPS7, RPTOR, SACK1A, SACK1B, SACK1C, SACK1D,
SACK1E, SACK1F, SACK1G, SACK1H, SASH1, SCN5A, SCRIB, SGO1, SIKE1, SKAP1, SKI, SLC12A2, SLC12A4, SLC12A5, SLC12A6, SLC12A7, SLC6A20, SLC6A4, SMAD1, SMAD3, SMCR8, SMIM26, SNAI1, SNAP91, SOCS1,
SP100, SPDYA, SPDYC, SPDYE1, SPDYE10, SPDYE11, SPDYE12, SPDYE13, SPDYE14, SPDYE16, SPDYE17, SPDYE18, SPDYE2, SPDYE21, SPDYE2B, SPDYE3, SPDYE4, SPDYE5, SPDYE6, SPDYE8, SPG11, SPNS1, SPRED1, SPRED2, SPRED3,
SPRY2, SQSTM1, SRCIN1, STAP1, STAT3, STING1, STK11IP, STRADA, STUB1, STX1A, STX1B, SUFU, SV2A, SYN1, TANK, TAX1BP1, TBC1D14, TBL2, TCF7L2, TCL1A, TCL1B, TELO2, TEX14, TFRC, TIAM1,
TICAM1, TNIP2, TNNI3, TNS2, TOLLIP, TOM1L1, TOM1L2, TP53RK, TP73, TPCN2, TPX2, TRADD, TRAP1, TRIB3, TRIM22, TRIM49, TRIM5, TRIM6-TRIM34, TRIP4, TRIP6, TRPV4, TSKS, TTC28, TTR, TUBA4A,
UBQLN1, UFL1, UNC5C, USF1, USP37, UTRN, VDAC1, VRK1, VRK2, WARS1, WAS, WDCP, WDR45, WNK1, WWC1, WWC2, WWC3, XBP1, YWHAZ, ZBTB4, ZC3HC1, ZFP36, ZFYVE26

Link: http://amigo.geneontology.org/amigo/term/GO:0019900
